Gene set: NVP-TAE684
Species: Homo sapiens
Database: Harmonizome dataset DGIdb Drug Targets 2026
Link: https://dgidb.org/results?searchType=drug&searchTerms=NVP-TAE684
Set type: drug
Association: protein-drug associations by data aggregation and curation
Measurement: association by data aggregation

Genes (103):
- DCLK1 (doublecortin like kinase 1)
- TSSK2 (testis specific serine kinase 2)
- CAMK2A (calcium/calmodulin dependent protein kinase II alpha)
- SRMS (src-related kinase lacking C-terminal regulatory tyrosine and N-terminal myristylation sites)
- TSSK1B (testis specific serine kinase 1B)
- CAMK1D (calcium/calmodulin dependent protein kinase ID)
- PTK6 (protein tyrosine kinase 6)
- CDC42BPA (CDC42 binding protein kinase alpha)
- NEK4 (NIMA related kinase 4)
- PLK3 (polo like kinase 3)
- PHKG2 (phosphorylase kinase catalytic subunit gamma 2)
- SRPK1 (SRSF protein kinase 1)
- PRKG1 (protein kinase cGMP-dependent 1)
- NEK2 (NIMA related kinase 2)
- DYRK1B (dual specificity tyrosine phosphorylation regulated kinase 1B)
- CAMK2D (calcium/calmodulin dependent protein kinase II delta)
- IKBKE (inhibitor of nuclear factor kappa B kinase subunit epsilon)
- MELK (maternal embryonic leucine zipper kinase)
- BRSK1 (BR serine/threonine kinase 1)
- TBK1 (TANK binding kinase 1)
- PAK1 (p21 (RAC1) activated kinase 1)
- CAMK2G (calcium/calmodulin dependent protein kinase II gamma)
- TNK2 (tyrosine kinase non receptor 2)
- STK17A (serine/threonine kinase 17a)
- DAPK3 (death associated protein kinase 3)
- CAMK2B (calcium/calmodulin dependent protein kinase II beta)
- MKNK2 (MAPK interacting serine/threonine kinase 2)
- PKN2 (protein kinase N2)
- PAK4 (p21 (RAC1) activated kinase 4)
- PRKACA (protein kinase cAMP-activated catalytic subunit alpha)
- LRRK2 (leucine rich repeat kinase 2)
- MARK3 (microtubule affinity regulating kinase 3)
- PRKCQ (protein kinase C theta)
- IRAK1 (interleukin 1 receptor associated kinase 1)
- GRK5 (G protein-coupled receptor kinase 5)
- PDPK1 (3-phosphoinositide dependent protein kinase 1)
- MAP4K2 (mitogen-activated protein kinase kinase kinase kinase 2)
- FRK (fyn related Src family tyrosine kinase)
- STK3 (serine/threonine kinase 3)
- ITK (IL2 inducible T cell kinase)
- MINK1 (misshapen like kinase 1)
- MST1R (macrophage stimulating 1 receptor)
- LIMK1 (LIM domain kinase 1)
- PRKAA1 (protein kinase AMP-activated catalytic subunit alpha 1)
- SLK (STE20 like kinase)
- TAOK1 (TAO kinase 1)
- CLK2 (CDC like kinase 2)
- PRKD2 (protein kinase D2)
- PLK4 (polo like kinase 4)
- MAP4K5 (mitogen-activated protein kinase kinase kinase kinase 5)
- ACVR1 (activin A receptor type 1)
- RPS6KA3 (ribosomal protein S6 kinase A3)
- IRAK4 (interleukin 1 receptor associated kinase 4)
- PRKD3 (protein kinase D3)
- MAP4K4 (mitogen-activated protein kinase kinase kinase kinase 4)
- FYN (FYN proto-oncogene, Src family tyrosine kinase)
- MAPK9 (mitogen-activated protein kinase 9)
- PRKCD (protein kinase C delta)
- CHEK2 (checkpoint kinase 2)
- CDK7 (cyclin dependent kinase 7)
- RPS6KB1 (ribosomal protein S6 kinase B1)
- BLK (BLK proto-oncogene, Src family tyrosine kinase)
- ROCK1 (Rho associated coiled-coil containing protein kinase 1)
- LYN (LYN proto-oncogene, Src family tyrosine kinase)
- AXL (AXL receptor tyrosine kinase)
- MAP2K2 (mitogen-activated protein kinase kinase 2)
- CHEK1 (checkpoint kinase 1)
- CLK4 (CDC like kinase 4)
- SYK (spleen associated tyrosine kinase)
- ROCK2 (Rho associated coiled-coil containing protein kinase 2)
- ERBB4 (erb-b2 receptor tyrosine kinase 4)
- CDK5 (cyclin dependent kinase 5)
- MAPK8 (mitogen-activated protein kinase 8)
- INSR (insulin receptor)
- SRC (SRC proto-oncogene, non-receptor tyrosine kinase)
- LCK (LCK proto-oncogene, Src family tyrosine kinase)
- TYK2 (tyrosine kinase 2)
- MAP2K1 (mitogen-activated protein kinase kinase 1)
- PDGFRA (platelet derived growth factor receptor alpha)
- AURKA (aurora kinase A)
- CDK1 (cyclin dependent kinase 1)
- AURKB (aurora kinase B)
- CSF1R (colony stimulating factor 1 receptor)
- BTK (Bruton tyrosine kinase)
- ABL1 (ABL proto-oncogene 1, non-receptor tyrosine kinase)
- RET (ret proto-oncogene)
- FLT4 (fms related receptor tyrosine kinase 4)
- JAK3 (Janus kinase 3)
- FLT1 (fms related receptor tyrosine kinase 1)
- FGFR3 (fibroblast growth factor receptor 3)
- PDGFRB (platelet derived growth factor receptor beta)
- CDK2 (cyclin dependent kinase 2)
- MET (MET proto-oncogene, receptor tyrosine kinase)
- ALK (ALK receptor tyrosine kinase)
- FGFR1 (fibroblast growth factor receptor 1)
- JAK2 (Janus kinase 2)
- PLK1 (polo like kinase 1)
- MAPK1 (mitogen-activated protein kinase 1)
- ERBB2 (erb-b2 receptor tyrosine kinase 2)
- KDR (kinase insert domain receptor)
- YES1 (YES proto-oncogene 1, Src family tyrosine kinase)
- FLT3 (fms related receptor tyrosine kinase 3)
- EGFR (epidermal growth factor receptor)
